ANKRD52 (Homo sapiens): relations recorded in curated interaction databases

ANKRD52 interacts with AGO2 (BioGRID) [PMID 29395067]; AMOT (BioGRID) [PMID 34079125]; ANKRD28 (BioGRID) [PMID 35271311]; ANKRD44 (HPRD) [PMID 18186651]; AP2M1 (BioGRID) [PMID 26186194]; ARHGEF2 (BioGRID) [PMID 29089450]; BORCS6 (BioGRID) [PMID 34079125]; BRSK1 (IntAct/BioGRID) [PMID 32707033]; CAMK4 (IntAct/BioGRID) [PMID 28514442]; CDC14B (BioGRID) [PMID 33961781]; CDK4 (BioGRID) [PMID 35271311]; CEP44 (IntAct/BioGRID) [PMID 26638075]; CLEC16A (BioGRID) [PMID 36538041]; COQ3 (BioGRID) [PMID 33961781]; CPNE5 (IntAct/BioGRID) [PMID 28514442, 33961781]; CUL3 (BioGRID) [PMID 35563538]; DCLRE1C (IntAct/BioGRID) [PMID 26186194, 28514442, 31900314]; DCTN1 (BioGRID) [PMID 34079125]; DNAJC2 (BioGRID) [PMID 33957083]; DNAJC28 (BioGRID) [PMID 33957083]; DUSP15 (BioGRID) [PMID 28675297]; DYRK2 (IntAct) [PMID 32707033]; EGLN3 (BioGRID) [PMID 26972000]; ENTPD1 (BioGRID) [PMID 33961781]; FGF11 (BioGRID) [PMID 33961781].
ANKRD52 interacts with FOXD4 (IntAct/BioGRID) [PMID 28514442]; FOXK1 (IntAct/BioGRID) [PMID 25609649]; FOXK2 (IntAct/BioGRID) [PMID 25609649]; GAB2 (BioGRID) [PMID 33961781]; GOLGA1 (BioGRID) [PMID 34079125]; GREM2 (BioGRID) [PMID 33961781]; GSTA5 (BioGRID) [PMID 33961781]; HDLBP (BioGRID) [PMID 29395067]; HIF1AN (IntAct/BioGRID) [PMID 26972000, 28514442, 29426014, 33961781]; HOOK3 (BioGRID) [PMID 28718761]; IMMP2L (IntAct/BioGRID) [PMID 31617661]; KDM1A (BioGRID) [PMID 34709266]; KIF2B (IntAct/BioGRID) [PMID 28514442]; KRT8 (BioGRID) [PMID 34079125]; LATS1 (BioGRID) [PMID 34079125]; LRCH3 (BioGRID) [PMID 29467281]; MOB1A (IntAct/BioGRID) [PMID 24255178, 37536630]; MOB1B (IntAct/BioGRID) [PMID 24255178, 37536630]; MOV10 (BioGRID) [PMID 22658674]; MTX2 (HPRD) [PMID 18186651]; MYC (BioGRID) [PMID 29467282]; NR3C1 (BioGRID) [PMID 31182584]; NXF1 (BioGRID) [PMID 22658674]; PHF21A (BioGRID) [PMID 34709266]; PKN3 (IntAct/BioGRID) [PMID 32707033].
ANKRD52 interacts with PLCD3 (BioGRID) [PMID 33961781]; PLK1 (IntAct/BioGRID) [PMID 19596235, 32707033]; PPP6C (IntAct/BioGRID/HPRD) [PMID 18186651, 21187329, 24255178, 27880917, 28330616, 33961781 and 1 more]; PPP6R1 (IntAct/BioGRID) [PMID 18186651, 24255178, 35271311]; PPP6R2 (IntAct/BioGRID) [PMID 24255178, 28514442, 33961781, 35271311]; PPP6R3 (BioGRID) [PMID 24255178, 35271311]; PTP4A2 (BioGRID) [PMID 28675297]; PTPN2 (BioGRID) [PMID 28675297]; PXN (BioGRID) [PMID 34079125]; RAB40C (BioGRID) [PMID 35512830]; RCOR1 (BioGRID) [PMID 34709266]; SAMD4B (BioGRID) [PMID 29395067]; SIRT7 (BioGRID) [PMID 22586326]; SNAP91 (BioGRID) [PMID 33961781]; SP110 (BioGRID) [PMID 31753913]; STARD8 (BioGRID) [PMID 33961781]; TAFA3 (IntAct/BioGRID) [PMID 28514442, 33961781]; TNRC6B (BioGRID) [PMID 29395067]; TRIM25 (BioGRID) [PMID 29117863]; TRIM67 (BioGRID) [PMID 36215168]; TRMT2A (IntAct/BioGRID) [PMID 28514442, 33961781]; TULP3 (BioGRID) [PMID 33187986]; USP10 (IntAct/BioGRID) [PMID 28514442, 29395067, 33961781]; USP36 (IntAct/BioGRID) [PMID 19615732]; USP49 (IntAct/BioGRID) [PMID 19615732].
ANKRD52 interacts with VASP (BioGRID) [PMID 34079125]; XPO1 (BioGRID) [PMID 26673895]; ZNF223 (IntAct/BioGRID) [PMID 28514442, 33961781]; ZNF263 (IntAct/BioGRID) [PMID 28514442, 33961781]; ZNF414 (IntAct/BioGRID) [PMID 28514442, 33961781]; ZNF669 (IntAct/BioGRID) [PMID 28514442, 33961781]; ZNF777 (BioGRID) [PMID 33961781]; ZNF785 (IntAct/BioGRID) [PMID 28514442, 33961781]; ZNRF2 (BioGRID) [PMID 33961781]; ZRANB1 (BioGRID) [PMID 33853758, 35944360].